Gene list: Lymphosarcoma
Species: Homo sapiens
Database: Enrichr library Rare Diseases GeneRIF Gene Lists
Set type: genes associated with a disease
Resource: https://www.ncbi.nlm.nih.gov/gene/about-generif

Genes (171):
ABCB1, AICDA, AKT1, ALK, ATM, BACH2, BAX, BBC3, BCL10, BCL2, BCL6, BCOR, BRCA2, BTK, CADM1, CARD11, CCL20, CCND1, CCR6, CD164, CD19, CD209, CD22, CD274, CD28,
CD38, CD44, CD5, CD79A, CD79B, CDKN1A, CDKN2A, CHEK1, CIITA, CREB1, CREBBP, CTLA4, CTNNB1, CXCL13, CXCL8, CXCR4, DNMT1, DUSP22, E2F1, EP300, EPHA4, ERCC2, EZH2, FAS, FCER2,
FCGR2A, FCGR3A, FCRL4, FOXO1, FOXP1, FOXP3, GATA3, GSTP1, HACE1, HAVCR2, HDAC1, HLA-DRB1, HLA-G, HSP90AA1, IDH2, IFNG, IGF1R, IGH, IKBKB, IKZF1, IL10, IL15, IL2, IL21, IL24,
IL2RA, IL4, IL6, IL9, IRF4, JAK1, JAK3, JUNB, KIR3DL2, KL, KLHL6, KMT2D, LMO2, MALAT1, MALT1, MAP2K1, MAPK1, MAPK3, MCL1, MEF2B, MIR142, MIR150, MIR155, MIR17, MIR17HG,
MIR181A1, MIR18A, MIR21, MIR224, MIR26A1, MIR29A, MIR34A, MKI67, MME, MS4A1, MTHFR, MTOR, MUC1, MYC, MYD88, NAPSA, NFKB1, NFKBIE, NOTCH1, NOTCH2, NPM1, PARP1, PAX5, PDCD1, PDGFRA,
PIK3CA, PIK3CB, PIK3CD, POU2AF1, POU2F1, PRDM1, PTEN, PTPN6, RAC1, RARA, RELA, RHOA, RRAGC, RUNX3, SAMHD1, SETD2, SHMT1, SIRPA, SIRT1, SOCS1, SOX11, SPIB, SPP1, STAT3, STAT6,
TERT, TET2, TNF, TNFAIP3, TNFRSF13C, TNFRSF14, TNFRSF17, TNFRSF8, TNFSF13, TNFSF13B, TOX, TP53, TP63, TRA, TRB, TRIM28, USP2, VDR, VEGFA, XPO1, ZDHHC11
